GO term: carnosine metabolic process
Species: Xenopus laevis
Database: Gene Ontology annotations
Description: The chemical reactions and pathways involving the dipeptide beta-alanyl-L-histidine (carnosine).
Identifier: GO:0035498
Synonyms: carnosine metabolism
Parent terms: is a amino acid metabolic process; is a carboxylic acid metabolic process
Child terms with annotated genes: carnosine biosynthetic process (1)
Aspect: biological process
Evidence codes: IEA electronic annotation

Genes annotated directly (1):
- carnmt1.S (carnosine N-methyltransferase 1 S homeolog): acts upstream of or within, IEA

Further genes annotated to more specific terms (1):
- carns1.L (carnosine synthase 1 L homeolog)
